Organism: Homo sapiens
Source: Harmonizome dataset DisGeNET Gene-Disease Associations
Set type: disease
Association: gene-disease associations curated from genetic association studies
Measurement: genetic association by data aggregation from genome-wide association and other genetic association studies

Genes (8):
CAMKMT, FDX2, IL1A, IL1B, IL6, RRM2B, TNF, VDAC1

Set: Pleoconial Myopathies
Link: https://www.disgenet.org/browser/0/1/0/C0162669
